Phenotype: dilated heart atrium
Species: Mus musculus
Database: Mouse Genome Informatics, Mammalian Phenotype annotations of single-gene genotypes
Description: the luminal space of one or both of the upper chambers of the heart is increased in volume or area, usually with an increase of contained fluid
Identifier: MP:0003140
Synonyms: atria dilation; atrial dilation; cardiac atrium dilation; dilated atria; dilated cardiac atria; dilated cardiac atrium
Parent terms: is a abnormal heart atrium morphology; is a dilated heart
Child terms with annotated genes: dilated heart right atrium (12); dilated heart left atrium (5)

Genes whose perturbation gives this phenotype (35):
- Abl1 (Abl proto-oncogene 1, non-receptor tyrosine kinase): Abl1<tm1Mlg>/Abl1<tm1Mlg> PMID:20080568
- Ackr3 (atypical chemokine receptor 3): Ackr3<tm1.1Twb>/Ackr3<tm1.1Twb> PMID:21246655
- Cap2 (cyclase associated actin cytoskeleton regulatory protein 2): Cap2<tm1e(EUCOMM)Wtsi>/Cap2<tm1e(EUCOMM)Wtsi> PMID:22945801
- Cmya5 (cardiomyopathy associated 5): Cmya5<tm1Cap>/Cmya5<tm1Cap> PMID:34037836
- Cyp51 (cytochrome P450, family 51): Cyp51<tm1.1Bfro>/Cyp51<tm1.1Bfro> PMID:21705796
- Epha3 (Eph receptor A3): Epha3<tm1Abn>/Epha3<tm1Abn> PMID:17046737
- Erbb2 (erb-b2 receptor tyrosine kinase 2): Erbb2<l11Jus8>/Erbb2<l11Jus8> PMID:25269082
- Fbn1 (fibrillin 1): Fbn1<Tsk>/Fbn1<+> PMID:176891
- Fgf16 (fibroblast growth factor 16): Fgf16<tm1Paca>/Y PMID:18565327
- Fgf9 (fibroblast growth factor 9): Fgf9<tm1Dor>/Fgf9<tm1Dor> PMID:11493531
- Fkbp1a (FK506 binding protein 1a): Fkbp1a<tm1Zuk>/Fkbp1a<tm1Zuk> PMID:9461216
- Gata4 (GATA binding protein 4): Gata4<tm1Sho>/Gata4<tm1Sho> PMID:11297508
- Gys1 (glycogen synthase 1, muscle): Gys1<Gt(OST33395)Lex>/Gys1<Gt(OST33395)Lex> PMID:15282316
- Hdac7 (histone deacetylase 7): Hdac7<tm1Eno>/Hdac7<tm1Eno> PMID:16873063
- Hey2 (hairy/enhancer-of-split related with YRPW motif 2): Hey2<tm1Kkb>/Hey2<tm1Kkb> PMID:15297376
- Htr2b (5-hydroxytryptamine (serotonin) receptor 2B): Htr2b<tm1Lum>/Htr2b<tm1Lum> PMID:10944220
- Ighmbp2 (immunoglobulin mu DNA binding protein 2): Ighmbp2<nmd-2J>/Ighmbp2<nmd-2J> PMID:15069027
- Kidins220 (kinase D-interacting substrate 220): Kidins220<tm1.2Fces>/Kidins220<tm1.2Fces> PMID:22048155
- Lemd2 (LEM domain containing 2): Lemd2<em1Eno>/Lemd2<em1Eno> PMID:36377660
- Lmna (lamin A): Lmna<tm1Gbon>/Lmna<tm1Gbon> PMID:15548545
- Ly6e (lymphocyte antigen 6 family member E): Ly6e<tm1Zmt>/Ly6e<tm1Zmt> PMID:11784869
- Mrtfa (myocardin related transcription factor A): Mrtfa<tm1Swm>/Mrtfa<tm1Swm> PMID:16847333
- Myh6 (myosin, heavy polypeptide 6, cardiac muscle, alpha): Myh6<tm1Jse>/Myh6<tm1Jse> PMID:9884344
- Myoz2 (myozenin 2): Myoz2<tm1Eno>/Myoz2<tm1Eno> PMID:15543153
- Nrp1 (neuropilin 1): Nrp1<tm1Ddg>/Nrp1<tm1Ddg> PMID:12852851
- Ntf3 (neurotrophin 3): Ntf3<tm1Par>/Ntf3<tm1Par> PMID:8841198
- Osr1 (odd-skipped related transcription factor 1): Osr1<tm1Jian>/Osr1<tm1Jian> PMID:16223478
- Pdgfrb (platelet derived growth factor receptor, beta polypeptide): Pdgfrb<tm1Sor>/Pdgfrb<tm8Sor> PMID:14624252; Pdgfrb<tm1Sor>/Pdgfrb<tm9Sor> PMID:14624252
- Pdlim7 (PDZ and LIM domain 7): Pdlim7<Gt(OST445990)Lex>/Pdlim7<+> PMID:24278323; Pdlim7<Gt(OST445990)Lex>/Pdlim7<Gt(OST445990)Lex> PMID:24278323
- Pierce1 (piercer of microtubule wall 1): Pierce1<Gt(OST3440)Lex>/Pierce1<Gt(OST3440)Lex> PMID:27305836
- Tbx5 (T-box 5): Tbx5<tm1.1Jse>/Tbx5<+> PMID:16870172; Tbx5<tm1.1Jse>/Tbx5<+> PMID:11572777; Tbx5<tm1Jse>/Tbx5<+> PMID:16870172
- Th (tyrosine hydroxylase): Th<tm1Rpa>/Th<tm1Rpa> PMID:7715703; Th<tm2Rpa>/Th<tm2Rpa> PMID:7715703; Th<tm1Srt>/Th<tm1Srt> PMID:10212311
- Trex1 (three prime repair exonuclease 1): Trex1<tm1.1Fwpe>/Trex1<tm1.1Fwpe> PMID:25848017
- Vcan (versican): Vcan<Tg(Hoxa1)1Chm>/Vcan<Tg(Hoxa1)1Chm> PMID:9188753
- Zfpm2 (zinc finger protein, multitype 2): Zfpm2<tm1Sho>/Zfpm2<tm1Sho> PMID:10892744; Zfpm2<tm1Jml>/Zfpm2<tm1Jml> PMID:10888889

Further genes annotated to more specific terms (13):
Crkl, Grk2, Jarid2, Mybpc3, Myh10, Myo18b, Nebl, Nkx2-5, Rxra, Sema3a, Speg, Srsf10, Tbx20
